formation of structure involved in a symbiotic process (GO:0044111)
Homo sapiens, miEAA, GO Annotations indirect mature

microRNAs (4):
hsa-miR-590-3p hsa-miR-30c-5p hsa-let-7b-5p hsa-miR-124-3p
